Organism: Homo sapiens
Source: Enrichr library Rare Diseases AutoRIF Gene Lists
Set type: genes associated with a disease
Resource: https://amp.pharm.mssm.edu/geneshot/

Genes (59):
- ABR (ABR activator of RhoGEF and GTPase)
- ACO1 (aconitase 1)
- ACO2 (aconitase 2)
- ADO (2-aminoethanethiol dioxygenase)
- AFP (alpha fetoprotein)
- ALB (albumin)
- ANG (angiogenin)
- ANTXR2 (ANTXR cell adhesion molecule 2)
- APP (amyloid beta precursor protein)
- ATP13A2 (ATPase cation transporting 13A2)
- C19orf12 (chromosome 19 open reading frame 12)
- C6 (complement C6)
- CA2 (carbonic anhydrase 2)
- CIT (citron rho-interacting serine/threonine kinase)
- CLC (Charcot-Leyden crystal galectin)
- CLCN7 (Cl-/H+ antiporter 7)
- COASY (Coenzyme A synthase)
- CPT2 (carnitine palmitoyltransferase 2)
- EGFR (epidermal growth factor receptor)
- EIF2B5 (eukaryotic translation initiation factor 2B subunit epsilon)
- ELOVL5 (ELOVL fatty acid elongase 5)
- EPM2A (EPM2A glucan phosphatase, laforin)
- ERG (ETS transcription factor ERG)
- FA2H (fatty acid 2-hydroxylase)
- FTL (ferritin light chain)
- G6PD (glucose-6-phosphate dehydrogenase)
- GAL (galanin and GMAP prepropeptide)
- GAN (gigaxonin)
- KIT (KIT proto-oncogene, receptor tyrosine kinase)
- LOX (lysyl oxidase)
- LRRK2 (leucine rich repeat kinase 2)
- LUM (lumican)
- MAPT (microtubule associated protein tau)
- NAGA (alpha-N-acetylgalactosaminidase)
- NALCN (sodium leak channel, non-selective)
- OSTM1 (osteoclastogenesis associated transmembrane protein 1)
- PANK2 (pantothenate kinase 2)
- PGP (phosphoglycolate phosphatase)
- PLA2G4A (phospholipase A2 group IVA)
- PLA2G6 (phospholipase A2 group VI)
- PNPLA8 (patatin like domain 8, phospholipase A2)
- PRKN (parkin RBR E3 ubiquitin protein ligase)
- PTGS1 (prostaglandin-endoperoxide synthase 1)
- RAB39B (RAB39B, member RAS oncogene family)
- RIOX2 (ribosomal oxygenase 2)
- SNCA (synuclein alpha)
- SRC (SRC proto-oncogene, non-receptor tyrosine kinase)
- SSB (small RNA binding exonuclease protection factor La)
- SURF1 (SURF1 cytochrome c oxidase assembly factor)
- TCIRG1 (T cell immune regulator 1, ATPase H+ transporting V0 subunit a3)
- TFG (trafficking from ER to golgi regulator)
- TIA1 (TIA1 cytotoxic granule associated RNA binding protein)
- TIMM8A (translocase of inner mitochondrial membrane 8A)
- TIMP3 (TIMP metallopeptidase inhibitor 3)
- TNF (tumor necrosis factor)
- TPM3 (tropomyosin 3)
- UCP2 (uncoupling protein 2)
- VPS35 (VPS35 retromer complex component)
- WDR45 (WD repeat domain 45)

Gene set: Neuroaxonal dystrophy infantile
